Organism: Pseudomonas aeruginosa PAO1
Source: Gene Ontology annotations
Aspect: molecular function
Evidence codes: IBA biological aspect of ancestor; IEA electronic annotation

Genes annotated directly (1):
- nadE (NAD synthetase): enables, IEA; IBA

GO term: NAD+ synthase (glutamine-hydrolyzing) activity
Catalysis of the reaction: deamido-NAD+ + L-glutamine + ATP + H2O = L-glutamate + AMP + diphosphate + NAD+ + H+.
Identifier: GO:0003952
Synonyms: NAD synthase (glutamine-hydrolyzing) activity
Parent terms: is a carbon-nitrogen ligase activity, with glutamine as amido-N-donor
